Gene list: TG(22:5(7Z,10Z,13Z,16Z,19Z)/24:1(15Z)/22:5(7Z,10Z,13Z,16Z,19Z))
Species: Homo sapiens
Database: Harmonizome dataset HMDB Metabolites of Enzymes
Link: http://www.hmdb.ca/metabolites/HMDB55846
Set type: metabolite
Association: protein-metabolite associations by manual literature curation
Measurement: association by literature curation

Genes (34):
- APOA1 (apolipoprotein A1)
- PNLIPRP1 (pancreatic lipase related protein 1)
- PNLIPRP2 (pancreatic lipase related protein 2 (gene/pseudogene))
- DGAT1 (diacylglycerol O-acyltransferase 1)
- SLC27A1 (solute carrier family 27 member 1)
- LIPG (lipase G, endothelial type)
- DGAT2 (diacylglycerol O-acyltransferase 2)
- CETP (cholesteryl ester transfer protein)
- LIPF (lipase F, gastric type)
- CPT1B (carnitine palmitoyltransferase 1B)
- MTTP (microsomal triglyceride transfer protein)
- APOE (apolipoprotein E)
- MOGAT1 (monoacylglycerol O-acyltransferase 1)
- LIPE (lipase E, hormone sensitive type)
- PNPLA4 (patatin like domain 4, phospholipase and triacylglycerol lipase)
- CPT2 (carnitine palmitoyltransferase 2)
- MGLL (monoglyceride lipase)
- MOGAT2 (monoacylglycerol O-acyltransferase 2)
- PNLIP (pancreatic lipase)
- P4HB (prolyl 4-hydroxylase subunit beta)
- CEL (carboxyl ester lipase)
- APOB (apolipoprotein B)
- LIPA (lipase A, lysosomal acid type)
- CPT1A (carnitine palmitoyltransferase 1A)
- APOA5 (apolipoprotein A5)
- APOC3 (apolipoprotein C3)
- PLB1 (phospholipase B1)
- CES1 (carboxylesterase 1)
- LIPC (lipase C, hepatic type)
- MOGAT3 (monoacylglycerol O-acyltransferase 3)
- APOA4 (apolipoprotein A4)
- PNPLA3 (patatin like domain 3, 1-acylglycerol-3-phosphate O-acyltransferase)
- CD36 (CD36 molecule (CD36 blood group))
- LPL (lipoprotein lipase)
